ZNF157 (zinc finger protein 157)
Homo sapiens, ChEA3 tissue library, heart

Content: genes co-expressed with the factor in samples of this tissue

Co-expressed genes (300):
PTH2R, RP11-339A11.1, USP17L6P, ZNF679, RP4-675G8.3, ATP6V0CP1, STK32A, PSG11, RP11-618I10.4, OR10J8P, RP11-546B8.3, RP11-561N12.6, MSNP1, CTB-23I7.3, ARHGAP42P5, MAGEA11, PHOX2B, ARL5C, WTAPP1, NPM1P24, PDZD9, RP13-644M16.4, NDST4, WBP2NL, OR51E2,
RP11-570L14.1, FUT6, ZNF626, CEACAM22P, RP11-80H5.5, PRAM1, TTL, ACTR3C, FAM131A, AC004813.1, SDSL, ATAD3C, STMND1, SIRPB1, CARF, SPDYE3, RP11-10G12.2, GPR63, CDC20B, ALKBH2, PSPN, RUNDC3A, BRME1, HENMT1, TNFAIP8,
MARVELD3, HCAR1, ZSCAN2, LA16C-431H6.6, OGFR, UNKL, POU2AF1, SFTPB, FRS3, RP11-480I12.9, C10orf67, RPE, LRRC69, MISO1, RP11-551L14.4, ZNF8, RP11-849H4.2, NARF, PALB2, MYO5C, IFT56, ZNHIT3, PSMG4, ZNF468, ZBTB7B,
SLC25A23, SLC39A4, LILRA2, GPR65, ELMOD3, NPHS2, DEMA1, ACOX1, PSMA6, TMEM52B, ETNK2, BMERB1, MLKL, CAMK1, ZNF767P, NANS, AHI1, NGLY1, ANKRD42, SLC1A6, DDX23, AFG2A, SEH1L, ZNF200, CDAN1,
RNASET2, SNX11, PIK3CD, SLC4A1, ATPAF2, RIMKLA, GCC2, SCLY, IRAK1BP1, FBXL20, CERS5, GATAD1, NOL11, COX11, MTG2, IFT22, CCDC66, RPAIN, AP4S1, XPNPEP3, TRIM73, MTND1P10, KAT14, MOSPD2, GIMAP1,
ZNF555, MRTO4, ZCCHC8, CHMP1B, AC069368.3, TVP23C, OSBPL10, GNAI3, ZNF264, PARP8, TROAP, TSLIG1, RAB32, FHIP1A, RSBN1L, SEMA6B, RP11-10O17.1, WDR73, PEX26, ARHGAP22, LSM7, ZNF813, UNC80, DTX4, HUS1,
PPP1R26P4, COQ5, ZNF471, FKBP11, LRCH3, CCNB3P1, SNCA, ZNF808, DPPA4, CSF3R, ADPGK, TMEM41B, C19orf12, GAREM1, TLNRD1, CCDC12, MKNK1, ARHGAP28, EHBP1L1, UBE2J2, NKAP, IPO11, POMT2, FIBP, NLK,
MTAP, TESC, PCNX4, ITGB2, SPRYD4, MVD, LPAL2, PM20D2, VPS35L, IER5, RBM8A, PSEN1, KIAA0930, H2BC26, ZNF506, GNE, RPS6KB2, FLYWCH1, PI4KB, STARD10, KIFC3, ARHGEF6, TMEM147, NFE2L2, UBE2Q1,
FHIP2B, HLA-F, TEN1, RBM5, EIF2B3, IRAG1, ZBED5, MX1, RANBP9, NSMF, PRMT2IP, DHX36, IFT80, COTL1, ATOSB, CDC5L, NUP107, AVL9, ELOC, PDS5A, ORAI2, LGALS8, PPM1B, TMEM123, FER,
WDR90, PRKCB, HCFC1, RBBP6, RACK1, EPB41L5, ME2, MLLT6, STIP1, GRWD1, TMEM59, TANGO2, ABCE1, SHPRH, NXN, VGLL4, RPL21, TMEM170A, SPN, HBB, DCAF11, TP53INP1, AK2, EFR3A, PLCD3,
ASPA, NEDD4, PYGL, CBL, ZNF121, SMIM7, VAPB, APLP1, MEGF9, TMEM209, POLR2A, ANKLE2, FZR1, ATP6V1A, MICOS13, NCOA1, TRIM33, RBM20, ZNFX1, APOBR, VPS26C, TUBGCP6, COX17, CYB561A3, SLC28A2,
TSG101, TXN2, SPOP, ELK4, GTF2IRD2, GPR107, RASGRP3, SIRT5, ATXN3, DNTTIP2, BLOC1S6, PANK2, EVI5, ZNF766, GPATCH1, CCNB1IP1, ANK3, ADGRD1, SIAE, EMP2, RALGAPA1, CYFIP2, TOR1AIP1, VPS13B, HLA-DQA1
